# 5-(Nonyloxy)tryptamine

Organism: Homo sapiens
Source: DSigDB
Evidence: PubChem bioassay activity

Targets (6):
- TDP1 (tyrosyl-DNA phosphodiesterase 1): Potency 7.3078 uM; Potency 8.1995 uM; Potency 8.4144 uM; Potency 9.4411 uM
- CYP1A2 (cytochrome P450 family 1 subfamily A member 2)
- CYP2C19 (cytochrome P450 family 2 subfamily C member 19): Potency 10.0 uM
- TP53 (tumor protein p53): Potency 31.6228 uM
- HTR1B (5-hydroxytryptamine receptor 1B)
- EHMT2 (euchromatic histone lysine methyltransferase 2): Potency 15.8489 uM
